# Halazepam

Organism: Homo sapiens
Source: DSigDB
Evidence: approved drug, PubChem bioassay activity

Targets (16):
- GABRA1 (gamma-aminobutyric acid type A receptor subunit alpha1)
- GABRA2 (gamma-aminobutyric acid type A receptor subunit alpha2)
- GABRA3 (gamma-aminobutyric acid type A receptor subunit alpha3)
- GABRA4 (gamma-aminobutyric acid type A receptor subunit alpha4)
- GABRA5 (gamma-aminobutyric acid type A receptor subunit alpha5)
- GABRA6 (gamma-aminobutyric acid type A receptor subunit alpha6)
- GABRB1 (gamma-aminobutyric acid type A receptor subunit beta1)
- GABRB2 (gamma-aminobutyric acid type A receptor subunit beta2)
- GABRB3 (gamma-aminobutyric acid type A receptor subunit beta3)
- GABRD (gamma-aminobutyric acid type A receptor subunit delta)
- GABRE (gamma-aminobutyric acid type A receptor subunit epsilon)
- GABRG1 (gamma-aminobutyric acid type A receptor subunit gamma1)
- GABRG2 (gamma-aminobutyric acid type A receptor subunit gamma2)
- GABRG3 (gamma-aminobutyric acid type A receptor subunit gamma3)
- GABRP (gamma-aminobutyric acid type A receptor subunit pi)
- GABRQ (gamma-aminobutyric acid type A receptor subunit theta)
